Organism: Sus scrofa
Source: TISSUES (Jensen lab), experiments channel; confidence from 1 to 5 (part 1 of 3)
Aspect: BrendaTissueOBO

Genes annotated directly (1):
- GLI4 (GLI family zinc finger 4): confidence 1, Array | confidence 0, Array

Genes annotated directly: confidence 0, Array (2960):
A0A286ZQC2_PIG, A0A286ZRI9_PIG, A0A286ZS45_PIG, A0A287A642_PIG, A0A287A7T3_PIG, A0A287ALR0_PIG, A0A287AP59_PIG, A0A287ARF8_PIG, A0A287AZS3_PIG, A0A287B0D9_PIG, A0A287B8J8_PIG, A0A287BGX5_PIG, A0A287BHN8_PIG, A0A287BI91_PIG, A0A287BKE9_PIG, A0A287BMT3_PIG, A0A287BRI2_PIG, A0A287BSJ4_PIG, A0A480RQR3_PIG, A0A5G2Q838_PIG, A0A5G2QDV5_PIG, A0A5G2QH53_PIG, A0A5G2QIM0_PIG, A0A5G2QSM7_PIG, A0A5G2QVQ2_PIG,
A0A5G2QXZ6_PIG, A0A5G2R3N2_PIG, A0A5G2RCA9_PIG, A0A5G2RDH0_PIG, A0A5G2RF30_PIG, A0A5G2RKN5_PIG, AADAT, AARD, AARS2, AASS, ABCA12, ABCB5, ABCC2, ABCC8, ABCD1, ABCG1, ABCG4, ABHD15, ABRACL, ABRAXAS1, ABT1, ACAA1, ACAD10, ACAD9, ACAN,
ACAP1, ACAP3, ACBD4, ACBD6, ACKR5, ACMSD, ACOT4, ACOXL, ACP3, ACR, ACRBP, ACSBG1, ACSM3, ACTL7B, ACTR5, ACTRT2, ACTRT3, ADAM2, ADAM21, ADAM28, ADAMTS14, ADAMTS16, ADAMTS3, ADAMTS4, ADAMTS7,
ADAMTSL2, ADARB2, ADAT1, ADCK2, ADCY10, ADCY3, ADCY4, ADCYAP1, ADGRA1, ADGRD2, ADGRE4, ADGRF1, ADGRF3, ADGRG2, ADGRG7, ADIG, ADORA2B, ADRA1D, ADRA2B, ADRA2C, AGBL5, AGFG2, AGMAT, AGMO, AGRP,
AGTR2, AGXT, AHRR, AICDA, AIFM3, AIPL1, AIRE, AK5, AKAP3, AKAP5, AKNA, ALB, ALDH1A1, ALDH1A3, ALDH1B1, ALDH3A1, ALDOB, ALG1, ALG12, ALG9, ALKBH1, ALOX12B, ALOXE3, ALPL, ALX1,
AMBP, AMBRA1, AMDHD1, AMHR2, AMIGO2, AMIGO3, AMPD3, AMPH, AMZ1, ANGPT1, ANGPT4, ANKLE1, ANKMY1, ANKRD1, ANKRD33, ANKRD34B, ANKRD42, ANKRD54, ANKRD61, ANKRD66, ANKZF1, ANO4, AOAH, AP1AR, AP3D1,
AP4B1, AP5M1, APBA1, APBA2, APOA2, APOBR, APOC2, APOM, APTX, AQP10, AQP2, AQP6, AQP7, AQP8, AQP9, ARAP1, ARHGAP1, ARHGAP11A, ARHGAP15, ARHGAP18, ARHGAP20, ARHGAP22, ARHGAP28, ARHGAP44, ARHGEF28,
ARHGEF33, ARID3C, ARL3, ARL4D, ARL5B, ARL6IP4, ARL9, ARMC8, ARMH4, ARR3, ARSB, ARSG, AS3MT, ASAH2, ASB18, ASB4, ASB9, ASGR2, ASPA, ASPM, ASTN1, ASTN2, ASXL3, ATAD3A, ATCAY,
ATG12, ATG16L2, ATG2A, ATL1, ATOH1, ATP1A3, ATP2C2, ATP4A, ATR, ATRIP, AUNIP, AVPR1B, B3GALNT1, B3GALT4, B3GALT5, B3GAT1, B3GAT2, B3GNT4, B3GNT5, BAIAP3, BAMBI, BARHL1, BARHL2, BARX1, BATF2,
BATF3, BBOF1, BBS10, BBS12, BBS7, BCAM, BCAN, BCAR3, BCKDHB, BCL10, BCL2L10, BCL2L12, BCL2L14, BCL7A, BCO1, BDNF, BEST3, BEST4, BEX5, BFSP2, BGLAP, BHLHA15, BIVM, BLM, BLOC1S6,
BLVRB, BMERB1, BMP3, BNC1, BNIP5, BOLL, BPI, BPIFA2, BPIFB1, BPIFB4, BPIFC, BRD8, BRMS1L, BSX, BTN1A1, BUB1B, C11orf42, C11orf65, C11orf97, C12orf50, C12orf56, C12orf66, C13orf46, C14H10orf120, C14H22orf31,
C14orf93, C17H20orf173, C17H20orf202, C17H20orf96, C17orf113, C17orf64, C17orf67, C17orf80, C19orf47, C1GALT1C1, C1orf115, C1orf54, C1orf94, C1QL2, C1QTNF12, C21orf62, C2CD2L, C2orf49, C2orf80, C3H16orf54, C3H16orf90, C3H16orf96, C3orf67, C3orf84, C4H1orf162,
C4H1orf52, C4orf33, C5H12orf57, C5orf22, C5orf34, C5orf49, C6, C6orf163, C8A, C8H4orf50, C8orf34, C9, C9orf116, C9orf24, CA13, CA14, CACNA1S, CACNA2D2, CACNA2D4, CACNG5, CACNG7, CACYBP, CADPS2, CALHM4, CALHM6,
CALML5, CAMK1G, CAMKV, CAPN1, CAPN12, CAPN9, CAPRIN1, CARMIL3, CARTPT, CASP6, CASP8, CATIP, CATSPERG, CBLC, CBLN2, CBLN3, CBR3, CBX1, CBX2, CC2D2B, CCDC121, CCDC122, CCDC125, CCDC126, CCDC13,
CCDC136, CCDC146, CCDC15, CCDC162P, CCDC166, CCDC17, CCDC18, CCDC180, CCDC191, CCDC198, CCDC28A, CCDC30, CCDC40, CCDC42, CCDC51, CCDC62, CCDC70, CCDC77, CCDC81, CCDC85A, CCDC89, CCIN, CCKBR, CCL1, CCL11,
CCL22, CCL27, CCL3L1, CCN6, CCNB1IP1, CCNE1, CCNE2, CCNJL, CCNO, CCR1, CCR5, CCR7, CCR9, CD1.1, CD151, CD164L2, CD19, CD1E, CD27, CD274, CD28, CD300C, CD300LB, CD38, CD40,
CD40LG, CD70, CD8B, CDADC1, CDC6, CDCA2, CDH12, CDH15, CDH18, CDH19, CDH2, CDH24, CDH7, CDHR1, CDHR3, CDK15, CDKL1, CDKL2, CDT1, CDX2, CDYL2, CEACAM18, CEACAM21, CEBPE, CELF3,
CELF4, CENPE, CENPF, CENPP, CENPQ, CENPS, CENPT, CEP128, CEP135, CEP162, CEP290, CEP55, CEP57, CEP57L1, CEP63, CEP70, CEP78, CEP97, CERCAM, CERT1, CFAP100, CFAP119, CFAP144, CFAP184, CFAP221,
CFAP298, CFAP300, CFAP36, CFAP45, CFAP46, CFAP52, CFAP61, CFAP96, CFB, CFTR, CGN, CHAC2, CHAF1B, CHAT, CHD5, CHGB, CHI3L2, CHIT1, CHML, CHN1, CHRAC1, CHRM5, CHRNA10, CHRNA2, CHRNA3,
CHRNA5, CHRNB2, CHRNB4, CHRND, CHRNG, CHST13, CHST8, CHTF18, CIAO3, CIBAR1, CIBAR2, CIMAP1B, CIMAP1C, CIMIP2A, CIMIP2C, CIT, CKAP4, CKS2, CLCA1, CLDN15, CLDN19, CLDN22, CLDN25, CLDN6, CLDN8,
CLDND2, CLEC12A, CLEC1A, CLEC2B, CLEC3A, CLRN3, CLSPN, CLSTN3, CLTRN, CLVS2, CMAH, CMPK2, CMSS1, CNGA2, CNGA3, CNKSR2, CNMD, CNN2, CNNM1, CNOT10, CNOT6, CNR1, CNR2, CNTN3, CNTN5,
CNTN6, COASY, COIL, COL10A1, COL11A1, COL16A1, COL19A1, COL25A1, COL27A1, COL4A3, COL6A5, COL7A1, COL9A1, COLEC11, COLQ, CORIN, CORO2A, COX16, CPA2, CPA6, CPLANE2, CPLX3, CPNE4, CPNE5, CPNE8,
CPO, CPS1, CREG2, CRELD1, CRIP3, CRISP1, CRISP2, CROCC, CRPPA, CRX, CRY1, CRYBA4, CRYBB1, CRYBB2, CRYGS, CSAD, CSMD2, CSNK1A1, CST11, CST7, CST8, CST9L, CSTF2, CT55, CTH,
CTLA4, CTNNA3, CTNND1, CTPS1, CTSL, CUTC, CWC15, CX3CR1, CXCL10, CXCL11, CXCR3, CXCR6, CXHXorf66, CXorf21, CXorf56, CYB561D2, CYB5R4, CYCS, CYP17A1, CYP19A1, CYP1A1, CYP1A2, CYP24A1, CYP26B1, CYP26C1,
CYP2C293, CYP46A1, CYP4F52, CYP7A1, CYREN, CYSLTR1, CYSLTR2, CYTIP, CYTL1, DAGLB, DAPK1, DAPL1, DAPP1, DAW1, DAXX, DBF4, DCAF12L2, DCBLD2, DCDC2, DCHS2, DCLK3, DCLRE1C, DCPH1, DCST2, DDI1,
DDIAS, DDO, DDX11, DDX4, DDX46, DDX51, DDX59, DEDD2, DEF6, DEFB114, DEFB129, DENND11, DENND3, DEPP1, DGAT2L6, DGKK, DHH, DHODH, DHX34, DHX36, DHX38, DIAPH1, DIO1, DIRAS1, DIRAS3,
DIS3, DISC1, DKK1, DLEC1, DLG3, DLGAP1, DLGAP5, DLX2, DLX3, DMAC1, DMAC2L, DMBX1, DMKN, DMP1, DMRT2, DMRTA1, DMRTC2, DMTN, DNA2, DNAAF10, DNAAF2, DNAH10, DNAH11, DNAH12, DNAI1,
DNAI2, DNAI4, DNAJB14, DNAJB8, DNAJC11, DNAJC12, DNAJC19, DNAJC28, DNAJC5B, DNAJC5G, DNAJC6, DNAJC9, DNAL1, DNALI1, DNASE1, DNTT, DOCK10, DOCK2, DOCK3, DOK2, DOK4, DPEP2, DPH1, DPH6, DPPA2,
DPPA5, DPY19L4, DPYS, DPYSL4, DPYSL5, DQX1, DRC1, DRC10, DRC11, DRC12, DRC2, DRC4, DRC5, DRD3, DRD5, DRGX, DSC1, DSCAM, DSCAML1, DSN1, DTX3L, DTX4, DUOXA2, DUSP14, DUSP15,
DUSP21, DUSP29, DUSP4, DVL3, DYNC1I1, DYNLT4, DZIP1L, DZIP3, E2F3, E2F5, E2F7, EARS2, EBF4, EBPL, ECEL1, EDN1, EFCAB12, EFCAB6, EFCC1, EFHC1, EFNB3, EGFL6, EGFLAM, EGR2, EGR3,
EHD2, ELAC2, ELAPOR1, ELAPOR2, ELAVL3, ELFN2, ELK4, ELL3, ELMO3, ELMOD1, ELMOD2, ELOVL3, ELP5, ELP6, EN1, ENC1, ENPEP, ENTPD8, EOMES, EPB41L5, EPCAM, EPHB6, EPO, EPX, ERCC4,
ERCC6, ERI1, ERICH1, ESAM, ESCO2-2, ESM1, ESPL1, ESPN, ESR2, ETNK2, ETNPPL, ETV2, ETV7, EVX1, EXO1, EXOC3L1, EXOC3L2, EXOC3L4, EXOC6, EXOSC3, EXOSC5, EXTL1, EXTL2, EZH2, F1RGA1_PIG,
F1RJ99_PIG, F1RNR1_PIG, F1RQ46_PIG, F1RUF1_PIG, F1RWE6_PIG, F1RYF6_PIG, F1RZ21_PIG, F1S1H9_PIG, F1S1S3_PIG, F1S501_PIG, F1S6S2_PIG, F1S987_PIG, F1S9H7_PIG, F1SBB8_PIG, F1SBY7_PIG, F1SER8_PIG, F1SFT7_PIG, F1SGR9_PIG, F1SMF9_PIG, F1SMH2_PIG, F1SPF1_PIG, F1SRM6_PIG, F1SSK4_PIG, F1ST22_PIG, F1SUY7_PIG,
F5, FAAH, FABP1, FABP6, FADS2, FAIM, FAM110A, FAM124A, FAM131B, FAM133B, FAM135B, FAM161A, FAM161B, FAM162B, FAM167B, FAM177A1, FAM180A, FAM184B, FAM186B, FAM187A, FAM209B, FAM219B, FAM222B, FAM3D, FAM43B,
FAM76B, FAN1, FANCB, FANCD2, FANCE, FANCI, FANCM, FARP2, FARS2, FAS, FASLG, FASTKD1, FASTKD2, FATE1, FBF1, FBLIM1, FBXL16, FBXL7, FBXL8, FBXO24, FBXO25, FBXO4, FBXO41, FBXO48, FBXO5,
FBXW10B, FBXW8, FCMR, FCRL6, FCRLB, FDXACB1, FERD3L, FES, FFAR1, FFAR2, FGA, FGB, FGD2, FGF10, FGF12, FGF14, FGF17, FGF18, FGF20, FGF5, FGF9, FGG, FHAD1, FHL5, FIBCD1,
FIGNL1, FIZ1, FKRP, FLYWCH2, FMNL1, FMO5, FN3K, FN3KRP, FNDC7, FNDC8, FNDC9, FOLH1B, FOXH1, FOXN1, FRMD5, FRMPD3, FRMPD4, FRRS1L, FRS3, FSCN3, FSD2, FSTL5, FTCD, FTSJ3, FUZ,
FXYD4, FZD3, G0S2, G6PC2, GABBR2, GABPB1, GABPB2, GABRB1, GABRB2, GABRD, GABRE, GABRG2, GABRQ, GAD2, GADL1, GAL3ST4, GALNT12, GALNT15, GALNT8, GALR2, GAPDHS, GAR1, GARIN1B, GARIN2, GARIN3,
GARIN4, GAS2, GAS2L2, GASK1B, GATA4, GATA6, GBP2, GBX2, GC, GCA, GCAT, GCC2, GCHFR, GCK, GCNT1, GCNT3, GDAP1, GDF2, GEMIN6, GEMIN8, GEN1, GFI1, GFRA2, GGH, GGT1,
GGT6, GH1, GHDC, GHRL, GIMAP8, GINS2, GINS3, GJA5, GJA9, GJB1, GJB5, GJB7, GJD2, GKAP1, GLB1L2, GLDN, GLE1, GLP1R, GLP2R, GLRB, GMFG, GNB3, GNG8, GOLGA5, GOLGA7B,
GP1BA, GP5, GPA33, GPALPP1, GPATCH11, GPC2, GPHB5, GPKOW, GPR12, GPR132, GPR143, GPR15, GPR158, GPR15LG, GPR160, GPR161, GPR17, GPR19, GPR26, GPR3, GPR37, GPR39, GPR52, GPR55, GPR6,
GPR63, GPR75, GPR85, GPRASP2, GPRC6A, GRAMD2B, GRAP, GREB1, GREM2, GRIA2, GRID1, GRID2, GRIK2, GRIK4, GRIN2B, GRIN2D, GRIP1, GRK1, GRM1, GRM2, GRM3, GRM4, GRPEL1, GRWD1, GSC,
GSDMA, GSDME, GSG1L2, GSTA1, GSX1, GSX2, GTF2H2C, GTSE1, GTSF1, GULO, H1-7, H2BE1, HABP2, HACD4, HAGH, HAGHL, HAO1, HAO2, HAPLN2, HAPLN3, HAUS4, HAUS5, HAVCR2, HBE1, HBZ,
HCAR1, HCK, HCN1, HCN4, HCRTR1, HCST, HDAC10, HDAC8, HDC, HDHD5, HEATR9, HELQ, HELZ2, HEMK2, HEPACAM, HEPH, HEPHL1, HERC3, HERC6, HEY1, HGF, HGFAC, HHIPL2, HHLA2, HID1,
HIF3A, HJURP, HK3, HKDC1, HLA-DOB, HMGB2, HMGB3, HMGCLL1, HMMR, HNRNPA3, HNRNPUL2, HOGA1, HOXA1, HOXA10, HOXA5, HOXA7, HOXA9, HOXB13, HOXB7, HOXC4, HOXD10, HOXD12, HOXD13, HOXD9, HPCAL4,
HPF1, HPN, HPRT1, HPS4, HPX, HRG, HROB, HS3ST2, HS3ST5, HSD17B7, HSPB3, HTR1E, HTR6, HTR7, HYAL2, HYAL3, HYAL4-2, HYKK, I3LAM0_PIG, I3LBW9_PIG, I3LFU3_PIG, I3LP47_PIG, I3LP88_PIG, IAPP, IBSP,
ICA1, ID3, IDO1, IER3, IFIT1, IFN-ALPHA-4, IFN-DELTA-5, IFN-DELTA-9, IFNAR2, IFT140, IFT27, IFT54, IFT56, IFT57, IFT74, IFT80, IGFBP1, IGFBPL1, IGFN1, IL10, IL12RB1, IL13, IL15, IL16, IL17RB,
IL17REL, IL1A, IL1B, IL1B2, IL1RAPL1, IL1RAPL2, IL22RA2, IL23R, IL33, IL33R, IL4I1, IL5RA, IL9R, IMPDH1, IMPG1, INHBE, INO80B, INSM2, INSRR, INSYN1, INTS10, INTS13, IPO7, IQCC, IQSEC2,
IQUB, IRAG2, IRAK1BP1, IRF1, IRF5, IRF8, IRGC, IRS4, IRX4, IRX6, ISCA2, ISCU, ISG20, ISL1, ITGA4, ITGAE, ITGAL, ITGAM, ITGB6, ITGB7, ITIH1, ITIH3, ITK, ITPRID1, IZUMO3,
JAKMIP1, JAKMIP3, JPH3, K7GLA3_PIG, K7GLM8_PIG, KATNAL2, KAZN, KBTBD12, KBTBD8, KCNA10, KCNA7, KCNC1, KCND1, KCNE3, KCNE4, KCNG3, KCNH3, KCNH4, KCNH6, KCNH8, KCNIP1, KCNIP3, KCNJ1, KCNJ10, KCNJ13,
KCNJ16, KCNJ4, KCNJ6, KCNJ9, KCNK12, KCNK13, KCNK6, KCNMB3, KCNS1, KCNS3, KCNT1, KCNU1, KCNV2, KCTD13, KCTD18, KCTD19, KCTD6, KDF1, KERA, KHDC3L, KHSRP, KIAA0040, KIAA0319, KIAA0586, KIAA1143,
KIAA1217, KIAA1328, KIAA1549L, KIAA1614, KIAA1755, KIAA1958, KIF12, KIF15, KIF18B, KIF1A, KIF20B, KIF22, KIF23, KIF26B, KIF27, KIF2C, KIF4A, KIF5A, KL, KLB, KLC4, KLHL25, KLHL3, KLHL32, KLHL4,
KLHL41, KLHL8, KLKB1, KLRG1, KLRG2, KMT5B, KNG1, KPNA1, KPNA5, KRIT1, KRR1, KRT12, KRT2, KRT20, KRT24, KRT35, KRT36, KRT39, KRT84, KRTDAP, KSR2, KYAT1, KYNU, L1CAM, L2HGDH,
L3MBTL3, LACTB, LACTBL1, LAMA1, LAMB3, LAMC2, LARP1B, LARP6, LAX1, LAYN, LBX1, LBX2, LCMT2, LCN10, LCN12, LCN2, LCN8, LCN9, LCOR, LCP2, LENG1, LENG9, LEP, LFNG, LGALS12,
LGALS2, LGI2, LGR4, LGR6, LHCGR, LHFPL5, LHX1, LHX5, LHX9, LIAT1, LIG1, LIN28A, LIN7A, LINS1, LIPC, LMLN, LMTK3, LNP1, LOC100151922, LOC100152003, LOC100152475, LOC100152566, LOC100152710, LOC100152712, LOC100152824,
LOC100153087, LOC100153261, LOC100153496, LOC100153719, LOC100153863, LOC100154079, LOC100154185, LOC100154312, LOC100154405, LOC100154723, LOC100154757, LOC100154782, LOC100155088, LOC100155267, LOC100155678, LOC100155738, LOC100155759, LOC100155823, LOC100156107, LOC100156119, LOC100156142, LOC100156231, LOC100156285, LOC100156421, LOC100156611,
LOC100156740, LOC100156766, LOC100156904, LOC100156995, LOC100157017, LOC100157391, LOC100157508, LOC100157785, LOC100158167, LOC100302368, LOC100511211, LOC100511340, LOC100511639, LOC100511891, LOC100511945, LOC100512238, LOC100512810, LOC100512873, LOC100512976, LOC100513011, LOC100513291, LOC100513390, LOC100513557, LOC100513800, LOC100513817,
LOC100514306, LOC100514356, LOC100514465, LOC100514671, LOC100514986, LOC100515042, LOC100515044, LOC100515559, LOC100515562, LOC100515784, LOC100515824, LOC100516093, LOC100516280, LOC100516454, LOC100516797, LOC100516817, LOC100516891, LOC100516963, LOC100517051, LOC100517129, LOC100517285, LOC100517502, LOC100517524, LOC100517545, LOC100517595,
LOC100517900, LOC100518052, LOC100518085, LOC100518301, LOC100518305, LOC100518442, LOC100518591, LOC100518616, LOC100518622, LOC100519326, LOC100519366, LOC100519506, LOC100519606, LOC100519633, LOC100519674, LOC100519710, LOC100520042, LOC100520117, LOC100520313, LOC100520342, LOC100520442, LOC100520757, LOC100520992, LOC100521027, LOC100521232,
LOC100521743, LOC100521984, LOC100522080, LOC100522088, LOC100522145, LOC100522147, LOC100522551, LOC100523076, LOC100523123, LOC100523310, LOC100523420, LOC100523805, LOC100523835, LOC100523913, LOC100524016, LOC100524022, LOC100524156, LOC100524336, LOC100524576, LOC100525026, LOC100525053, LOC100525239, LOC100525346, LOC100525471, LOC100525476,
LOC100525729, LOC100620277, LOC100621423, LOC100621771, LOC100622082, LOC100622415, LOC100622779, LOC100624094, LOC100624109-2, LOC100624136, LOC100624448, LOC100624683, LOC100625111, LOC100625662, LOC100626147, LOC100626731, LOC100627702, LOC100628183, LOC100736569, LOC100736607, LOC100736710, LOC100736929, LOC100737060, LOC100737069, LOC100737180,
LOC100737224, LOC100737816, LOC100737981, LOC100738083, LOC100738479, LOC100739499, LOC102157603, LOC102157657, LOC102158088, LOC102159067, LOC102162791, LOC102164641, LOC102164650, LOC102165149, LOC102165484, LOC102165928, LOC106504191, LOC106504438, LOC106504545, LOC106506965, LOC106507488, LOC106509673, LOC106510284, LOC106510297, LOC110255212,
LOC110255221, LOC110255232, LOC110255360, LOC110255371, LOC110255769, LOC110255867, LOC110257692, LOC110257698, LOC110258217, LOC110258631, LOC110258855, LOC110258939, LOC110258963, LOC110258967, LOC110259006, LOC110259877, LOC110261043, LOC110261298, LOC110262260, LOC110262267, LOC396700, LOC396787, LOC396790, LOC396795, LONRF2,
LPAR3, LPCAT2, LRAT, LRFN1, LRFN2, LRIF1, LRIT2, LRP2BP, LRRC15, LRRC18, LRRC30, LRRC42, LRRC46, LRRC49, LRRC51, LRRC61, LRRC63, LRRC71, LRRC74B, LRRC8B, LRRC8C, LRRC8E, LRRCC1, LRRIQ1, LRRN3,
LRRTM4, LRTM1, LSM14B, LSMEM1, LSR, LTB4R, LTB4R2, LY6H, LY75, LY9, LYAR, LYPD1, LYSET, LYSMD1, LYSMD2, LYZ, LZTS3, MAB21L2, MAD1L1, MAGEH1, MAGEL2, MAMSTR, MAN2B2, MAN2C1, MANSC4,
MAP1LC3C, MAP4K1, MAP7D2, MAP7D3, MAP9, MAPK8IP3, MAPT, MARCHF4, MARCHF8, MARCO, MARVELD2, MASP1, MATCAP2, MB21D2, MBD1, MBOAT4, MCC, MCF2L2, MCM10, MCM9, MCPH1, MCTS1, MCUB, MDK, MEAK7,
MED11, MED18, MELK, MELTF, MEST, METTL13, METTL14, METTL27, METTL5, MFAP3L, MFSD2A, MGAM2, MGAT1, MGAT4C, MGAT4D, MGST2, MIA, MINAR1, MIOX, MIR103-1, MIR106A, MIR125A, MIR1271, MIR130A, MIR152,
MIR181C, MIR183, MIR184, MIR206, MIR215, MIR222, MIR224, MIR2411, MIR29C, MIR339-1, MIR362, MIR378-1, MIR411, MIR429, MIR484, MIR487B, MIR551A, MIR615, MIR744, MIR758, MIR99A, MITD1, MKRN2OS, MKS1, MLC1,
MLH3, MLKL, MLN, MLXIPL, MMACHC, MMD2, MMP1, MMP13, MMP17, MMP9, MND1, MNMIP1, MOCOS, MOCS2, MOCS3, MORN2, MOS, MPG, MPHOSPH10, MPL, MPO, MPP2, MPP3, MPST, MPZ,
MRAP2, MROH7, MRPL30, MRPS28, MRTO4, MS4A12, MS4A8, MSANTD1, MSANTD3-TMEFF1, MSANTD4, MSH2, MSH5, MSMB, MSRB2, MSS51, MST1, MT-2B, MTA2, MTAP, MTCL3, MTERF2, MTFMT, MTFR2, MTHFD1L, MTNR1B,
MTRF1, MTX2, MUC2, MUC20, MUC4, MUTYH, MVB12B, MX2, MYBPHL, MYH15, MYL4, MYMK, MYO19, MYO7A, MYO7B, MYOM3, MZT1, N4BP2L2, NAB1, NADK2, NADSYN1, NAF1, NANOG, NANOS2, NANS,
NAPSA, NARF, NAT8, NAT9, NBAS, NCAPG, NCAPH2, NCF2, NCKAP5, NCMAP, NCR2, NDC1, NDC80, NDE1, NDST3, NDUFAF2, NDUFAF4, NDUFAF5, NDUFAF6, NDUFB10, NEGR1, NEIL1, NEIL2, NEIL3, NEK2,
NEK3, NEK5, NEK6, NEK8, NELL2, NEU2, NEU3, NEURL2, NEURL3, NEUROD1, NEUROD4, NEXMIF, NFATC4, NFIL3, NFKBID, NFYA, NGDN, NHLH1, NHP2, NINL, NIP7, NKAIN1, NKIRAS1, NLGN1, NLRP3,
NLRP4, NLRP5, NLRP6, NLRX1, NMB, NMBR, NMI, NMNAT1, NMU, NMUR2, NNMT, NOL4, NOL8, NOP14, NOP2, NOP9, NOS1AP, NOS3, NOX1, NOX3, NOXO1, NPAS1, NPC1L1, NPFFR1, NPFFR2,
NPHP1, NPHP3, NPM1, NPPA, NPS, NPTX2, NPY, NPY1R, NPY2R, NPY4R, NR0B1, NR0B2, NR2E1, NR4A2, NRDE2, NRK, NRSN1, NRXN1, NSG2, NSMAF, NSUN5, NSUN6, NT5C1A, NT5DC3, NT5DC4,
NTHL1, NTMT2, NTN3, NTNG2, NTRK1, NUBPL, NUCB2, NUDCD2, NUDT18, NUDT6, NUF2, NUFIP1, NUGGC, NUMBL, NUP210L, NUP43, NUTM1, NWD2, NXPH2, NXPH3, NXPH4, NYAP2, OBP, OC90, OCSTAMP,
ODF1, ODF4, OGDHL, OIT3, OLF42-3, OLFM3, OLIG3, ONECUT1, OPALIN, OPLAH, OPN4, OPTC, OR13C3, OR1D5, OR2K2, OR2S2, OR4E1, OR4K17, OR4K2, OR51A7, OR51C1P, OR51D1, OR51F1, OR51G1, OR51S1,
OR52E4, OR52H1, OR52J3, OR52R1, OR56B4, OR6K3, OR6K6, OR6N2, OR6P1, OR6T1, ORC6, OSBPL5, OSBPL7, OSBPL9, OSGEP, OTC, OTOA, OTOGL, OTOP1, OTOP2, OTOP3, OTUB2, OTUD6A, OTUD6B, OTUD7A,
OTX1, OTX2, OXT, P2RX2, P2RX3, P2RX4, P2RY10, P2RY13, P2RY6, P4HTM, PAAF1, PACC1, PACRGL, PADI3, PADI4, PAH, PAICS, PAK5, PALB2, PALM2AKAP2, PALS2, PAM16, PANX1, PAPPA2, PAQR7,
PASK, PAX4, PAX5, PBDC1, PCED1B, PCK2, PCLO, PCNX2, PCYT1B, PDCD2L, PDE11A, PDE7A, PDGFB, PDRG1, PDX1, PDZD4, PDZD7, PDZK1, PDZK1IP1, PER2, PEX12, PEX2, PEX3, PFDN4, PGBD1,
PGBD5, PHACTR1, PHF13, PHF21B, PHF24, PHKG1, PHKG2, PHLDB2, PHLDB3, PHOSPHO1, PHOX2A, PHTF1, PI3, PIBF1, PIDD1, PIGF, PIGH, PIGL, PIGR, PIGX, PIK3C2G, PIK3CD, PIK3R4, PIK3R6, PILRA,
PIPOX, PIWIL4, PKHD1, PKIB, PKMYT1, PKN3, PLA2G2D, PLA2G2F, PLA2G4A, PLA2G4F, PLA2G6, PLAAT1, PLAC8, PLCB2, PLCB3, PLCG2, PLCL2, PLCXD3, PLD1, PLD5, PLEKHA4, PLEKHB1, PLEKHD1, PLEKHG4, PLEKHH1,
PLEKHH3, PLEKHO2, PLEKHS1, PLLP, PLPPR1, PLPPR5, PLS1, PLSCR3, PMEL, PMF1, PML, PMP2, PMS1, PMVK, PNKP, PNLIP, PNLIPRP3, PNMA8A, PNMT, PNPLA3, PNPT1, POC1A, PODXL2, POGLUT2, POLM,
POLN, POLR1C, POLR3H, POP1, PORCN, POU1F1, POU2AF3, POU3F1, POU5F1, PPARGC1B, PPFIA4, PPOX, PPP1R14C, PPP1R1C, PPP1R21, PPP1R36, PPP2CA, PPP2R2B, PPP4R4, PPRC1, PPY, PRDM5, PRDM8, PRELID1, PRELID2,
PREX2, PRG4, PRIMPOL, PRKDC, PRKG2, PRKRIP1, PRMT9, PROC, PROM1, PROX2, PRPF40B, PRPSAP2, PRR14, PRR32, PRR5, PRSS12, PRSS2, PRSS21, PRSS45P, PRSS57, PRX, PSAPL1, PSD3, PSMA2, PSMB11,
PSMB9, PSMC3IP, PSMD4, PSMG3, PSORS1C2, PSPH, PSRC1, PSTPIP1, PTBP1, PTCD1, PTCHD4, PTGER4, PTGR2, PTGS1, PTH2R, PTPDC1, PTPN22, PTPN5, PTPRN, PTPRO, PTS, PUS7L, PUSL1, PVALB, PXYLP1,
PYCARD, PYCR2, PYGM, QRICH2, QTGAL, R3HDML, RAB17, RAB20, RAB33A, RAB37, RAB3IP, RAB44, RABEP2, RABEPK, RAD17, RAD51, RAD51B, RAD51C, RAD52, RAD54L2, RALYL, RAMAC, RANBP17, RANBP3L, RASAL1,
RASD1, RASGRF1, RASGRP4, RASL11A, RAX, RBBP4, RBBP8, RBBP8NL, RBFA, RBM12B, RBM14, RBM27, RBM41, RBM44, RBM45, RBM4B, RBP3, RBP7, RCAN3, RDH16, REC114, REC8, RECQL, REG3G, REG4,
RELB, RELL2, REM2, REN, RETN, RETNLB, RFX8, RGCC, RGS1, RGS17, RGS18, RGS20, RGS22, RGS3, RGS7, RGS7BP, RGSL1, RHBDL1, RHBDL2, RHBDL3, RHO, RHOF, RHPN1, RIBC1, RIBC2,
RIMS2, RIMS4, RIOK1, RIPOR3, RIPPLY1, RMDN2, RMDN3, RMND1, RNASEH2A, RND1, RND2, RNF113A, RNF138, RNF183, RNF208, RNF214, RNF25, RNF6, ROBO2, ROM1, ROPN1, RORB, RPA2, RPE65, RPH3A,
RPL26, RPP25, RPS29, RPS6KL1, RRAD, RRAGD, RRH, RRP12, RRP8, RSAD1, RSAD2, RSL24D1, RSPH3, RSPO2, RSPO4, RTKN2, RTP1, RTP2, RTP3, RUBCNL, RUMY1, RUNDC3A, RUNX2, RUSC1, RWDD3,
RXFP1, RXFP4, S100A3, S100A4, S100PBP, SACS, SALL1, SALL3, SAR1B, SARDH, SASS6, SAXO6, SBK1, SBSPON, SCG3, SCLT1, SCN2A, SCN2B, SCN4B, SCRG1, SCRN1, SCTR, SCUBE3, SCYL1, SCYL3,
SDCCAG8, SDR42E1, SDR9C7, SDS, SEC14L2, SELE, SELENOK, SELENOV, SEMA5B, SENP2, SEPTIN1, SEPTIN12, SEPTIN3, SERPINA1, SERPINA11, SERPINA6, SERPINA7, SERPINC1, SERPINE3, SETD1A, SETD4, SETD6, SEZ6L2, SFMBT1, SFR1,
SFTPA1, SFTPB, SFTPD, SFXN2, SGCZ, SGIP1, SGK2, SGO1, SGO2, SH2B2, SH2D2A, SH2D4B, SH2D5, SH3GL2, SH3GL3, SH3RF3, SH3TC1, SH3TC2, SHB, SHH, SHPK, SHROOM2, SIAH2, SIRPB2, SIRT1,
SIT1, SIX4, SIX6, SKA1, SKIDA1, SKOR1, SLA, SLA-DOA, SLAIN1, SLAMF7, SLAMF8, SLAMF9, SLC10A4, SLC12A5, SLC12A8, SLC13A1, SLC13A2, SLC13A3, SLC13A5, SLC14A1, SLC15A1, SLC15A2, SLC16A11, SLC16A12, SLC16A14,
SLC16A3, SLC16A7, SLC18A1, SLC18B1, SLC1A2, SLC22A14, SLC22A16, SLC22A6, SLC24A1, SLC24A4, SLC25A14, SLC25A15, SLC25A19, SLC25A22, SLC25A33, SLC25A53, SLC26A3, SLC26A7, SLC28A3, SLC2A6, SLC30A10, SLC30A2, SLC31A2, SLC34A2, SLC35A1,
SLC35D1, SLC35D2, SLC35F2, SLC36A4, SLC39A2, SLC39A4, SLC39A5, SLC39A6, SLC44A3, SLC44A5, SLC46A2, SLC46A3, SLC4A1, SLC4A11, SLC4A1AP, SLC51B, SLC5A4, SLC5A7, SLC67A2, SLC6A1, SLC6A12, SLC6A14, SLC6A18, SLC6A19, SLC6A2,
SLC6A3, SLC6A4, SLC6A6, SLC7A1, SLC7A14, SLC7A4, SLC9A3, SLC9A4, SLC9A5, SLC9A7, SLC9B2, SLC9D1, SLCO1C1, SLIT1, SLITRK1, SLITRK2, SLITRK3, SLITRK4, SLITRK6, SLX9, SMARCE1, SMC2, SMC5, SMG9, SMPD2,
SMPD5, SMYD4, SNAPC5, SNCA, SNRNP25, SNRNP27, SNRNP35, SNRPF, SNX10, SNX12, SNX16, SNX24, SNX25, SNX31, SOAT1, SOCS1, SOFU1, SORL1, SOWAHD, SOX14, SOX3, SPACA6, SPACA9, SPAG4, SPAG8,
SPATA17, SPATA18, SPATA25, SPATA32, SPATA46, SPATA6, SPATA6L, SPATC1, SPC25, SPDL1, SPEF1, SPEF2, SPHKAP, SPIDR, SPIRE2, SPMIP8, SPMIP9, SPOCD1, SPOCK1, SPP2, SPPL2C, SPRY4, SPSB2, SPTA1, SPTBN5,
SPTY2D1, SRPX2, SRRD, SRRM4, SRSF12, SSBP3, ssc-miR-143-3p, ssc-miR-17-5p, ssc-miR-1839-5p, ssc-miR-30b-5p, ssc-miR-30c-5p, ssc-miR-545-3p, SST, SSTR2, SSUH2, SSX2IP, ST18, ST3GAL1, ST3GAL5, ST6GALNAC5, STAC2, STAMBPL1, STAP1, STARD4, STARD8,
STC1, STEAP3, STEAP4, STIM2, STING1, STK32B, STOML1, STOX1, STPG3, STRA6, STRC, STUM, STX1B, STX3, STYK1, STYXL2, SUGP2, SULT2A1, SUSD1, SV2A, SV2B, SWT1, SYCE1, SYCE1L, SYCE3,
SYCP2, SYK, SYN3, SYNE3, SYNGR4, SYNRG, SYP, SYT13, SYT16, SYT17, SYT2, SYT3, SYT6, SYTL3, SYTL4, TAC3, TAC4, TACR2, TAF1A, TAF1C, TAF1D, TAF5, TAGAP, TAGLN3, TAS1R1,
TAS1R3, TAS2R41, TAS2R60, TAS2R9, TBC1D10B, TBC1D12, TBC1D2, TBC1D20, TBC1D25, TBC1D32, TBK1, TBKBP1, TBR1, TBX18, TBX20, TBX21, TBX4, TCAIM, TCEAL8, TCEANC2, TCF19, TCF7L1, TCL1A, TDH, TDP1,
TDRD1, TDRD12, TDRD6, TDRD9, TDRKH, TECPR1, TECPR2, TECRL, TEDDM1, TEFM, TEKT5, TEN1, TENM2, TERT, TESC, TESPA1, TEX30, TEX52, TF-2, TFDP1, TFEC, TFF3, TFPI, TGFA, TGS1,
THAP1, THAP6, THAP9, THEMIS, THNSL1, TIAM2, TICAM1, TICRR, TIE1, TIFA, TIMD4, TIMELESS, TIMM10B, TIMM8A, TIMP4, TIPE2, TIPIN, TIRAP, TLR6, TLX1, TM4SF4, TM4SF5, TMA16, TMC3, TMC4,
TMC5, TMED9, TMEM106A, TMEM108, TMEM114, TMEM116, TMEM130, TMEM132C, TMEM132E, TMEM138, TMEM143, TMEM14A, TMEM151A, TMEM170B, TMEM178A, TMEM187, TMEM196, TMEM200A, TMEM208, TMEM212, TMEM215, TMEM220, TMEM223, TMEM229A, TMEM234,
TMEM236, TMEM247, TMEM252, TMEM273, TMEM35A, TMEM38B, TMEM44, TMEM51, TMEM63C, TMEM74, TMEM82, TMEM86A, TMEM89, TMEM95, TMF1, TMPRSS4, TMPRSS5, TMPRSS6, TNF, TNFAIP1, TNFAIP8, TNFSF11, TNFSF13, TNFSF15, TNIP2,
TNK1, TNNI3, TNP2, TNR, TOE1, TOMM40L, TOP3B, TOPAZ1, TOX2, TP53I3, TP53TG5, TP73, TPK1, TPRKB, TRAF3IP3, TRAT1, TREH, TREM2, TREX1, TRH, TRHDE, TRIB3, TRIM10, TRIM32, TRIM40,
TRIM42, TRIM59, TRIM67, TRIP4, TRMO, TRMT10C, TRMT11, TRMT1L, TRMT61B, TRMU, TRO, TROAP, TRPC3, TRPC6, TRPM3, TRPM8, TRPV2, TRPV4, TSC22D4, TSEN2, TSGA13, TSKS, TSLIG3B, TSPAN12, TSPAN18,
TSPAN33, TSPAN5, TSPOAP1, TSSK2, TSSK3, TSSK4, TSTD3, TTC12, TTC16, TTC21A, TTC21B, TTC27, TTC29, TTC36, TTC5, TTC8, TTF1, TTLL4, TTLL8, TTYH1, TUBD1, TUBE1, TUBGCP5, TULP3, TXNDC16,
TXNDC9, TYW1, TYW3, TYW5, UBA7, UBAC2, UBAP1, UBASH3A, UBE2L6, UBE2V1, UBIAD1, UBN1, UBQLN3, UBR7, UBXN10, UBXN11, UBXN8, UGGT2, UHRF1, ULK3, UMOD, UNC13B, UNC5D, UOX, UPK1A,
UPK3A, UPK3BL2, UQCC1, URAD, UROC1, USH1G, USHBP1, USP18, USP43, USP44, USP46, USP49, USP51, USP53, UTP15, VASN, VAV2, VAV3, VAX2, VGLL1, VGLL2, VILL, VPREB1, VPS37B, VRK1,
VRK2, VSIG2, VSTM1, VSTM2L, VSTM5, VWA5A, VWA7, VWC2, VWC2L, VXN, WARS2, WDFY4, WDR33, WDR54, WDR64, WDR73, WDR74, WDR76, WDR81, WDR89, WDR90, WDR97, WHRN, WNK3, WNT16,
WNT2, WNT3, WNT5A, WNT7B, WNT8B, WSCD2, WWC2, XCR1, XKR5, XKR7, XKR8, XPNPEP2, XRCC2, XYLB, XYLT2, YEATS4, YTHDC2, ZACN, ZAP70, ZBED2, ZBTB12, ZBTB24, ZBTB3, ZBTB32, ZBTB37,
ZBTB48, ZBTB49, ZBTB8A, ZC2HC1A, ZC3H12B, ZC3H8, ZCCHC8, ZCRB1, ZDBF2, ZDHHC1, ZDHHC19, ZDHHC22, ZDHHC24, ZDHHC8, ZFAT, ZFHX2, ZFP28, ZFP69B, ZFYVE19, ZFYVE28, ZIC4, ZIC5, ZKSCAN2, ZKSCAN5, ZMAT1,
ZMAT4, ZMYND10, ZMYND12, ZMYND15, ZNF10, ZNF133, ZNF175, ZNF180, ZNF181, ZNF184, ZNF202, ZNF215, ZNF235, ZNF25, ZNF283, ZNF32, ZNF322, ZNF35, ZNF354B, ZNF366, ZNF367, ZNF385B, ZNF397, ZNF410, ZNF471,
ZNF484, ZNF502, ZNF503, ZNF518A, ZNF524, ZNF567, ZNF575, ZNF583, ZNF584, ZNF624, ZNF646, ZNF668, ZNF671, ZNF704, ZNF783, ZNF784, ZNF786, ZNF789, ZNF81, ZNF821, ZNG1, ZNHIT6, ZP2, ZP3, ZP4,
ZPBP, ZRANB3, ZSCAN12, ZSCAN20, ZSCAN31, ZSWIM1, ZSWIM3, ZSWIM5, ZSWIM9, ZUP1

Genes annotated directly: confidence 1, Array (6131):
A0A286ZHX0_PIG, A0A286ZW56_PIG, A0A287ANG8_PIG, A0A287AW63_PIG, A0A287AX26_PIG, A0A287B4H3_PIG, A0A287B5P1_PIG, A0A287B5Q2_PIG, A0A287B6P1_PIG, A0A287BKK9_PIG, A0A287BQ31_PIG, A0A287BS73_PIG, A0A5G2QDW9_PIG, A0A5G2QE41_PIG, A0A5G2QED1_PIG, A0A5G2QG23_PIG, A0A5G2QGQ9_PIG, A0A5G2QK97_PIG, A0A5G2QKY7_PIG, A0A5G2QQM5_PIG, A0A5G2QZ01_PIG, A0A5G2QZE0_PIG, A0A5G2R0J5_PIG, A0A5G2R693_PIG, A0A5G2R6Z1_PIG,
A0A5G2R9S5_PIG, A0A5G2RBJ3_PIG, A0A5G2RFA1_PIG, A0A5G2RGZ8_PIG, A0A5G2RHI4_PIG, A0A5G2RNA6_PIG, A1BG, A1CF, AAAS, AACS, AAGAB, AAK1, AAMDC, AAMP, AAR2, AARS1, AASDH, AASDHPPT, AATF, ABAT, ABCA1, ABCA3, ABCA5, ABCA6, ABCA7,
ABCA9, ABCB1, ABCB10, ABCB6, ABCB9, ABCC1, ABCC10, ABCC3, ABCC5, ABCF1, ABCF2, ABCG5, ABCG8, ABHD1, ABHD10, ABHD11, ABHD13, ABHD14A, ABHD18, ABHD3, ABHD4, ABHD6, ABI2, ABITRAM, ABL1,
ABL2, ABLIM2, ABR, ABRA, ABRAXAS2, ABTB1, ABTB3, ACACA, ACACB, ACADM, ACADS, ACAT1, ACBD3, ACBD5, ACE, ACE2, ACER2, ACER3, ACIN1, ACKR1, ACKR2, ACKR4, ACO1, ACOT6, ACOT7,
ACOT8, ACOT9, ACOX2, ACOX3, ACP6, ACSF2, ACSL3, ACSM5, ACSS2, ACSS3, ACTL10, ACTL6A, ACTR3B, ACTR6, ACTR8, ACVR1B, ACVR2A, ACVR2B, ACVRL1, ACYP1, ADAM10, ADAM11, ADAM12, ADAM15, ADAM22,
ADAM23, ADAM8, ADAM9, ADAMTS10, ADAMTS12, ADAMTS13, ADAMTS15, ADAMTS19, ADAMTS2, ADAMTS20, ADAMTS5, ADAMTS6, ADAMTS8, ADAMTS9, ADAMTSL1, ADAMTSL4, ADAP1, ADAP2, ADAR, ADARB1, ADAT2, ADCK1, ADCK5, ADCY1, ADCY2,
ADCY5, ADCY6, ADCY9, ADCYAP1R1, ADD2, ADGB, ADGRA3, ADGRB2, ADGRB3, ADGRF5, ADGRG5, ADGRG6, ADGRL1, ADGRL3, ADGRL4, ADH5, ADHFE1, ADI1, ADK, ADNP2, ADO, ADORA1, ADORA2A, ADORA3, ADPGK,
ADPRH, ADPRM, ADPRS, ADRA1B, ADRA2A, ADRB1, ADSL, ADSS1, ADSS2, AEBP2, AEN, AFF2, AFG1L, AFG2A, AFG2B, AFTPH, AGA, AGAP1, AGAP2, AGAP3, AGK, AGO2, AGO4, AGPAT5, AGTPBP1,
AGTR1, AGTRAP, AHCTF1, AHCY, AHCYL1, AHI1, AHR, AHSG, AIF1, AIFM1, AIFM2, AIG1, AIMP2, AK2, AK4, AK8, AKAP10, AKAP17B, AKAP7, AKAP9, AKIP1, AKIRIN1, AKIRIN2, AKR1B1, AKR7A2,
AKT1S1, AKT2, AKT3, ALAS1, ALAS2, ALCAM, ALDH16A1, ALDH18A1, ALDH1L1, ALDH1L2, ALDH3A2, ALDH4A1, ALDH5A1, ALDH6A1, ALDOC, ALG13, ALG14, ALG2, ALG3, ALG5, ALG6, ALG8, ALKBH2, ALKBH4, ALKBH5,
ALKBH6, ALKBH8, ALMS1, ALOX15B, ALOX5, ALOX5AP, ALPK1, ALPK2, ALS2, AMDHD2, AMELX, AMER1, AMFR, AMIGO1, AMMECR1, AMN, AMOTL2, AMPD1, AMT, ANAPC10, ANAPC11, ANAPC15, ANAPC2, ANAPC4, ANAPC5,
ANAPC7, ANGEL1, ANGEL2, ANGPT2, ANGPTL7, ANK1, ANK3, ANKH, ANKMY2, ANKRD11, ANKRD13B, ANKRD13C, ANKRD16, ANKRD2, ANKRD22, ANKRD27, ANKRD28, ANKRD29, ANKRD33B, ANKRD34C, ANKRD35, ANKRD44, ANKRD46, ANKRD49, ANKRD6,
ANKRD60, ANKS1A, ANKS3, ANKS6, ANO9, ANOS1-2, ANP32E, ANPEP, ANTKMT, AOC1, AOPEP, AP1G2, AP1S1, AP1S2, AP2A1, AP2B1, AP2S1, AP3M2, AP3S2, AP4E1, AP4S1, AP5S1, AP5Z1, APAF1, APBB1,
APBB2, APCDD1L, APEH, APEX2, APH1B, APIP, APLF, APLP1, APOA1, APOA4, APOBEC3B, APOD, APOE, APOO, APOOL, APPBP2, APPL2, AQP4, AQP5, AR, ARAP2, AREL1, ARF3, ARF5, ARFGEF1,
ARFGEF3, ARFIP1, ARG2, ARGLU1, ARHGAP12, ARHGAP17, ARHGAP21, ARHGAP23, ARHGAP24, ARHGAP25, ARHGAP27, ARHGAP29, ARHGAP30, ARHGAP31, ARHGAP36, ARHGAP39, ARHGAP4, ARHGAP42, ARHGAP45, ARHGAP6, ARHGDIB, ARHGEF1, ARHGEF10L, ARHGEF11, ARHGEF15,
ARHGEF16, ARHGEF19, ARHGEF25, ARHGEF26, ARHGEF3, ARHGEF39, ARHGEF40, ARHGEF5, ARHGEF7, ARID1B, ARID3B, ARID4A, ARID4B, ARID5A, ARK2C, ARL1, ARL10, ARL11, ARL2, ARL2BP, ARL4A, ARL6, ARMC1, ARMC7, ARMC9,
ARMCX2, ARNT2, ARPC3, ARPIN, ARPP21, ARRDC3, ARSJ, ARSL, ART1, ART4, ASAH1, ASAP1, ASAP2, ASAP3, ASB13, ASB15, ASB2, ASB3, ASB7, ASB8, ASCC1, ASCL4, ASF1A, ASF1B, ASL,
ASNS, ASNSD1, ASPH, ASPHD2, ASPNAT, ASS1, ASTE1, ASXL1, ATAD2, ATAD2B, ATF2, ATF3, ATF5, ATG13, ATG14, ATG16L1, ATG2B, ATG3, ATG4C, ATG5, ATG9A, ATG9B, ATIC, ATL3, ATOH8,
ATOSB, ATP10A, ATP10B, ATP10D, ATP11C, ATP13A3, ATP13A4, ATP1B2, ATP1B4, ATP23, ATP2B3, ATP4B, ATP5ME, ATP5MG, ATP6V0A2, ATP6V0A4, ATP6V1B1, ATP6V1C1, ATP6V1D, ATP6V1F, ATP6V1G2, ATP6V1H, ATP7A, ATP8B2, ATPAF2,
ATRN, ATRNL1, ATXN1L, ATXN2L, ATXN7, ATXN7L1, ATXN7L2, ATXN7L3, AURKA, AURKB, AUTS2, AVEN, AVP, AVPI1, AVPR2, AWAT2, AXIN2, AZGP1, AZI2, AZIN2, B3GALT1, B3GALT2, B3GLCT, B3GNT6, B4GALNT1,
B4GALNT2, B4GALT2, B4GALT3, B4GAT1, B9D2, BAALC, BACC1, BACE1, BACH1, BACH2, BAG1, BAG4, BAHD1, BAIAP2, BAIAP2L2, BAK1, BANK1, BANP, BAP1, BARD1, BARX2, BASP1, BAX, BAZ1A, BAZ2A,
BBLN, BBS4, BCAP29, BCAP31, BCAS4, BCAT1, BCCIP, BCDIN3D, BCL11A, BCL11B, BCL2L1, BCL2L11, BCL2L13, BCL3, BCL6, BCL6B, BCL7B, BCL9, BCLAF3, BCOR, BCORL1, BCR, BCS1L, BDH2, BDKRB2,
BDP1, BEND4, BEND6, BEST1, BET1, BEX1, BEX3, BFAR, BFSP1, BHLHA9, BHLHE41, BICD1, BICD2, BICDL1, BICDL2, BICRA, BICRAL, BID, BIN3, BLMH, BLOC1S1, BLOC1S2, BLOC1S5, BLTP1, BLTP2,
BLTP3A, BLTP3B, BLVRA, BLZF1, BMAL2, BMI1, BMP1, BMP2K, BMP5, BMP6, BMPER, BMS1, BNIP1, BNIP2, BNIPL, BOD1L1, BOK, BOLA1, BOLA3, BORCS5, BPHL, BPIFA1, BPIFB2, BPNT1, BRAT1,
BRCA1, BRD10, BRD3, BRD7, BRI3BP, BRICD5, BRINP2, BRIX1, BROX, BRPF1, BRPF3, BSDC1, BSPRY, BST1, BTAF1, BTBD17, BTBD19, BTBD8, BTBD9, BTC, BTD, BTG1, BTG3, BTNL9, BTRC,
BUD13, BUD23, BUD31, BZW2, C11orf1, C11orf52, C11orf53, C11orf54, C11orf80, C12H17orf75, C12orf10, C12orf29, C12orf4, C12orf49, C12orf65, C14H12orf43, C14H22orf15, C14H8orf74, C14orf119, C15H2orf69, C15orf39, C15orf48, C16orf58, C19orf12, C19orf54

Term: esophagus
A muscular tube that in humans is about nine inches (23 centimeters) long and passes from the pharynx down the neck between the trachea and the spinal column and behind the left bronchus where it pierces the diaphragm slightly to the left of the middle line and joins the cardiac end of the stomach.
Identifier: BTO:0000959
Parent terms: part of alimentary canal
